ZNF485 (zinc finger protein 485)
Homo sapiens, ChEA3 tissue library, all tissues

Content: genes co-expressed with the factor in samples of this tissue

Co-expressed genes (300):
CD160, DIP2A, IGKV2OR22-4, SPATA2, BCDIN3D, CTC-479C5.12, EML2, AC027612.3, ELOVL1, TOR3A, RPS12P21, BRD4, NACA, BIN2, TLK2, HGH1, HNRNPUP1, NACAP5, CX3CR1, SURF6, SH3GL1, RP11-497H16.8, NACA2, RPL31P35, SIGLEC17P,
NEK11, RP11-259F16.3, LAIR2, RP1-140K8.2, CHRNA5, IRAK4, KRCC1, RPL30P14, AC008155.1, MSX2P1, RP11-341D18.6, ATG4B, PRPF3, LSM10, RP11-778D9.4, SNAP29, SERF1A, MCUB, NPAP1P2, TTPA, COPS4, ADCY9, RPS12P5, ALG3, MRPS9,
CCDC192, WDR97, FBXO43, CLLU1, DUSP7, RPS11P6, PPIL1, CLCN3P1, DEGS2, CEACAM22P, BZW1P1, RP11-112J1.1, AC009502.1, PON3, MARK3, KRIT1, PABIR3, WASF4P, AQP6, RPL21P119, ORC2, RP11-157F20.1, TMEM126A, RPL21P47, AC093642.5,
ERAP2, ENTPD3, PRR11, UTP11, IQCF3, SHISAL2A, ZNF226, TLE1, AKAP8, RP11-123C5.5, H2AC10P, RP11-510I21.1, FAM217B, TSC22D2, RP11-586E1.1, ARID4B, RP11-190C22.1, RP11-91P24.1, RPS4XP5, PPM1L, NIFKP4, PPIAP22, ROMO1, ADAMTS16, RP11-34P1.4,
RP11-64D22.1, AKR1B10P1, LPAR3, AP000619.5, S100A5, ABC7-481722F1.1, KLHL24, RP11-574M7.1, AC007394.3, CDK13, C2CD4D, C1orf54, SPMIP3, BCL2L14, DCLK3, RP11-552O4.2, CNOT7, IER5, GIMAP4, ATXN2, CCDC62, MRPL44, UTP18, KIAA0586, UBIAD1,
BRAF, CYP46A1, PHYHD1, BTF3P13, MAPK9, CDKL3, CTD-2158P22.4, CEP192, HSF5, RP11-749H20.3, RP11-551L14.4, RP3-520B18.1, RP11-346I3.2, RP11-572P18.1, AC107983.4, PRMT3, SERF1B, NSUN2, RP11-504P24.3, IFNL1, CENPI, ZNF843, HERC2P4, TRAPPC3L, VENTXP4,
RP11-1035H13.3, AC018738.2, POLR1E, EPSTI1, RP3-455J7.3, GAR1, ZNF225, CRIPT, QTGAL, PFN1P3, ADAM32, ZNF304, ZNF224, RPL30P3, DACT3, SUCLG1, PCBD2, TUBA4A, POLR3K, RBM10, TTC1, AC009967.3, FAM186A, SUGT1P3, IKBIP,
RPL10P3, NTAN1P2, ZNF214, ASB4, RP11-809N15.3, MOCS3, UBE2L5, KCTD6, DPY30, FBXO27, LINC00933, RP11-288H12.3, ULK4P1, ANKHD1-EIF4EBP3, MAGI2, EFCAB7, NOCT, RBM41, ZNF66, RP5-961K14.2, CXorf38, BNIP3P11, FXN, RP11-12A20.7, CPNE3,
AC007390.4, ZNF169, EIF4E, IAH1, CTNNA1P1, NSUN5P2, DUSP19, ZNF816, RP11-449H3.3, RP11-134G8.6, FBXO15, PHF20L1, ORC5, RP11-81A22.5, NAE1, AC072052.7, LYAR, GTF2A1, ZNF233, FHIT, ZNF610, TIMM21, ALKBH2, RP11-290O12.1, CBX4,
CATIP, ZNF625, KLRD1, RPSAP16, RPL12P38, FANCF, RP11-87C12.2, PDE6B, PHTF1, RP11-484L7.1, RP11-203I2.2, RBM28, STAG3L5P, ZNF121, TUFT1, F2RL3, EEF1A1P5, RP1-190J20.2, GUSBP2, RP11-113D6.10, CPM, SLC7A5P2, SLC12A3, GGPS1, RFESD,
ZNF567, ZNF277, MTIF3, PSMD14, SZT2, AC092066.6, SLC25A51, DNTTIP2, NSMCE4A, SLC4A1AP, ABL2, SNX25, RPL35P2, GTPBP4, XRCC2, CCDC121, GGCT, ZNF845, WFDC11, INO80C, CNGB3, ZNF829, ZNF254, OR51J1, UFC1,
CKS2, TM2D1, CCNB1IP1, MIX23, TOMM70, TUT4, PRKAA2, TES, TRIM11, STRAP, RP11-62J1.3, SEMA6B, ZNF770, SFXN2, RP11-244H3.4, RP11-606M12.1, RP11-621K7.1, AC090453.1, RP11-175B9.2, NXT2, FIRRM, GPALPP1, MYH1, MAPDA, ANKRD36B
